clathrin-cargo adaptor activity
Homo sapiens, Gene Ontology annotations

Bringing together a cargo protein with clathrin, responsible for the formation of endocytic vesicles.

Identifier: GO:0035615
Synonyms: clathrin adaptor activity; clathrin-associated adaptor activity
Parent terms: is a cargo adaptor activity
Aspect: molecular function
Evidence codes: IBA biological aspect of ancestor; IC inferred by curator; IDA direct assay; IEA electronic annotation; IMP mutant phenotype; TAS traceable author statement

Genes annotated directly (9):
- AP2S1 (adaptor related protein complex 2 subunit sigma 1): contributes to, TAS PMID:12121421 | enables, IEA
- AP1M2 (adaptor related protein complex 1 subunit mu 2): enables, IDA PMID:10338135; IBA
- AP2M1 (adaptor related protein complex 2 subunit mu 1): contributes to, TAS PMID:12121421; IDA (part of clathrin-dependent endocytosis) PMID:23676497 | enables, IBA
- HIP1 (huntingtin interacting protein 1): enables, IC PMID:18790740
- AP2A2 (adaptor related protein complex 2 subunit alpha 2): contributes to, TAS PMID:12121421; IDA (part of clathrin-dependent endocytosis) PMID:23676497 | enables, IEA; IBA
- AP2A1 (adaptor related protein complex 2 subunit alpha 1): contributes to, TAS PMID:12121421; IDA (part of clathrin-dependent endocytosis) PMID:23676497 | enables, IEA; IBA
- DAB2 (DAB adaptor protein 2): enables, IMP PMID:16984970; IBA
- LDLRAP1 (low density lipoprotein receptor adaptor protein 1): enables, IDA PMID:15728179
- AP2B1 (adaptor related protein complex 2 subunit beta 1): contributes to, TAS PMID:12121421; IDA (part of clathrin-dependent endocytosis) PMID:23676497

Genes annotated directly: enables, IBA (8):
- AP1G1 (adaptor related protein complex 1 subunit gamma 1)
- AP1G2 (adaptor related protein complex 1 subunit gamma 2)
- AP1M1 (adaptor related protein complex 1 subunit mu 1)
- AP3M1 (adaptor related protein complex 3 subunit mu 1)
- AP3M2 (adaptor related protein complex 3 subunit mu 2)
- AP4M1 (adaptor related protein complex 4 subunit mu 1)
- STON1 (stonin 1)
- STON2 (stonin 2)

Genes annotated directly: enables, IEA (4):
AP1S1, AP1S2, HIP1R, AP1S3
